# porphyrin metabolic pathway

Organism: Homo sapiens
Source: Rat Genome Database Pathway Ontology annotations
Evidence codes: EXP inferred from experiment

Those metabolic reactions involved in the synthesis, utilization and/or degradation of porphyrins. Porphyrins represent a group of heterocyclic macrocycle organic compounds. Many are naturally occurring and one best example is the red blood cell heme pigment.

Genes annotated directly: EXP from SMPDB (15):
ALAD, ALAS1, BLVRA, COX10, COX15, CPOX, FECH, FTMT, GUSB, HMBS, HMOX1, PPOX, UGT2B11, UROD, UROS

Further genes annotated to more specific terms (3):
ALAS2, TSPO, SLC25A38

Identifier: PW:0002285
Parent terms: is a porphyrin and chlorophyll metabolic pathway
Child terms with annotated genes: heme metabolic pathway (12)
